Organism: Homo sapiens
Source: miEAA, NPInter precursor

microRNAs (2):
hsa-mir-6838, hsa-mir-107

microRNA set: RER1
